Organism: Gallus gallus
Source: Gene Ontology annotations
Aspect: biological process
Evidence codes: IBA biological aspect of ancestor; IEA electronic annotation; ISS sequence or structural similarity

Genes annotated directly (2):
- APTX (aprataxin): involved in, IBA; IEA
- PARP1 (poly(ADP-ribose) polymerase 1): involved in, IEA; ISS

Genes annotated directly: involved in, IEA (7):
- APLF (aprataxin and PNKP like factor)
- ERCC6 (ERCC excision repair 6, chromatin remodeling factor)
- LIG4 (DNA ligase 4)
- NEIL3 (nei like DNA glycosylase 3)
- SIRT1 (sirtuin 1)
- TDP1 (tyrosyl-DNA phosphodiesterase 1)
- XNDC1N (Xrcc1 N-terminal domain containing 1)

GO term: single strand break repair
The repair of single strand breaks in DNA. Repair of such breaks is mediated by the same enzyme systems as are used in base excision repair.
Identifier: GO:0000012
Parent terms: is a DNA repair
